# sulfation

Organism: Gallus gallus
Source: Gene Ontology annotations
Aspect: biological process
Evidence codes: IBA biological aspect of ancestor; IDA direct assay

The addition of a sulfate group to a molecule.

Genes annotated directly (1):
- SULT1B1 (sulfotransferase family 1B member 1): involved in, IDA PMID:15234270; IBA

Genes annotated directly: involved in, IBA (10):
LOC427933 SULT1E1 SULT6B1 LOC769841 SULT6B1L SULT2B1 SULT1B LOC415852 SULT LOC421740

Further genes annotated to more specific terms (1):
- TPST2 (tyrosylprotein sulfotransferase 2)

Identifier: GO:0051923
Synonyms: sulfonation; sulfur addition; sulphation; sulphur addition
Parent terms: is a sulfur compound metabolic process
Child terms with annotated genes: protein sulfation (1)
